Organism: Homo sapiens
Source: Harmonizome dataset DISEASES Text-mining Gene-Disease Association Evidence Scores
Set type: disease
Association: gene-disease associations from automated text-mining of biomedical literature
Measurement: association by text-mining

Genes (85):
KLK15, CEBPG, AVP, MYSM1, ENO2, SMUG1, POMC, LEFTY1, CALCA, PTN, TTC39A, STK24, GKN1, HAUS3, TP53, PLAGL2, KCNG1, HPD, KRT19, ADA, MGST1, CYP1A1, TCEA1, ADM2, CD79A,
RICTOR, ACTB, ABCD2, ACTG1, SAA1, STK26, AQP7, AURKAIP1, ERCC5, RNASEH2A, GRP, RAET1E, IL2, ALB, GRAP2, HSPE1, B2M, NDUFS4, PGRMC1, PNP, C19orf48P, FTL, FTH1, FAXDC2, ACOT13,
IGLL5, PCNA, ALPG, ALPP, ALPL, CYP2D7, MYCL, GSTM3, CYP2D6, CYP2B6, MIB1, ABCA3, CXCL14, OR10R2, IKZF3, AQP5, CD2, NT5E, MDM2, GP2, APBB1, BANF1, KRT7, LCK, EFNB2,
AQP3, A1BG, HLA-A, FKBP4, SAA2, APRT, CYP2A6, MN1, IL10, SPTB

Gene set: bronchus carcinoma
A bronchus cancer that has_material_basis_in epithelial cells. (Human Disease Ontology, DOID_3904)
